# complement-mediated synapse pruning

Organism: Gallus gallus
Source: Gene Ontology annotations
Aspect: biological process
Evidence codes: IEA electronic annotation

Synaptic pruning mediated by complement system signaling.

Genes annotated directly (1):
- C1QA (complement C1q A chain): involved in, IEA

Identifier: GO:0150062
Synonyms: complement-dependent synapse pruning
Parent terms: is a synapse pruning
